Staphylococcus Aureus Pneumonia
Homo sapiens, DisGeNET, all sources

UMLS: C0857862
Class: Disease or Syndrome

Score below 0.1, mostly text-mined (8):
AGER, CLCA1, GABPA, HP, NFE2L2, PTPN11, BPIFA1, MIR182
